Organism: Homo sapiens
Source: Harmonizome dataset GeneRIF Biological Term Annotations
Set type: biological term
Association: gene-biological term associations from literature-supported statements describing functions of genes
Measurement: association by literature curation

Genes (32):
- FYN (FYN proto-oncogene, Src family tyrosine kinase)
- BCAR3 (BCAR3 adaptor protein, NSP family member)
- DOCK1 (dedicator of cytokinesis 1)
- PTK2 (protein tyrosine kinase 2)
- MMP14 (matrix metallopeptidase 14)
- RHOA (ras homolog family member A)
- NRP1 (neuropilin 1)
- EGR1 (early growth response 1)
- CDH1 (cadherin 1)
- SMAD3 (SMAD family member 3)
- RRAS (RAS related)
- NAB2 (NGFI-A binding protein 2)
- SMAD2 (SMAD family member 2)
- TGFB1 (transforming growth factor beta 1)
- TLN1 (talin 1)
- LOX (lysyl oxidase)
- ITGA2 (integrin subunit alpha 2)
- ERBB2 (erb-b2 receptor tyrosine kinase 2)
- PTPN14 (protein tyrosine phosphatase non-receptor type 14)
- CTNNB1 (catenin beta 1)
- ITGB2 (integrin subunit beta 2)
- PTPN1 (protein tyrosine phosphatase non-receptor type 1)
- SRC (SRC proto-oncogene, non-receptor tyrosine kinase)
- TNK2 (tyrosine kinase non receptor 2)
- CRK (CRK proto-oncogene, adaptor protein)
- PXN (paxillin)
- ENG (endoglin)
- CTTN (cortactin)
- CD36 (CD36 molecule (CD36 blood group))
- ZYX (zyxin)
- BCAR1 (BCAR1 scaffold protein, Cas family member)
- CDC42 (cell division cycle 42)

Gene list: p130cas
